microRNA set: Astrocyte
Species: Homo sapiens
Database: miEAA, Published cell specific mature

microRNAs (3):
- hsa-miR-2276-3p
- hsa-miR-548ba
- hsa-miR-548p
